Gene list: PMC4489419 F1
Species: Homo sapiens
Database: Enrichr library PFOCR Pathways 2023
Study: PMC4489419
Set type: genes read from a pathway figure of a published paper
Resource: https://pfocr.wikipathways.org/

Genes (9):
ANK1, DMP1, FGF1, FGF23, FGFR1, PHEX, PTH, VDR, WNT3A
